# vesicle budding from membrane

Organism: Gallus gallus
Source: Gene Ontology annotations
Aspect: biological process
Evidence codes: IBA biological aspect of ancestor; IEA electronic annotation

The evagination of a membrane, resulting in formation of a vesicle.

Genes annotated directly (4):
- CERS2 (ceramide synthase 2): involved in, IEA
- FNBP1L (formin binding protein 1 like): involved in, IEA
- VPS4A (vacuolar protein sorting 4 homolog A): involved in, IEA
- PICALM (phosphatidylinositol binding clathrin assembly protein): involved in, IBA; IEA

Genes annotated directly: involved in, IBA (7):
- SNAP91 (synaptosome associated protein 91)
- CHMP6 (charged multivesicular body protein 6)
- PICALML (phosphatidylinositol binding clathrin assembly protein like)
- CHMP4B (charged multivesicular body protein 4B)
- CHMP5 (charged multivesicular body protein 5)
- CHMP7 (charged multivesicular body protein 7)
- CHMP4C (charged multivesicular body protein 4C)

Further genes annotated to more specific terms (31):
A0A8V0ZNI0, AP3D1, ARF1, ARFGAP2, CUL3, DNM1, DNM3, GBF1, GOLPH3, GOLPH3L, LRRK2, MAPK15, MX1, PDCD6, PEF1, PREB, RILP, SEC16A, SEC23A, SEC23B, SEC24A, SEC24B, SEC24C, SEC24D, SEC31A,
SEC31B, SURF4, TBC1D20, TFG, TMED10, VAPB

Identifier: GO:0006900
Synonyms: membrane evagination; vesicle biosynthesis; vesicle formation
Parent terms: is a vesicle organization; is a membrane organization; part of vesicle-mediated transport
Child terms with annotated genes: vesicle coat assembly (11); COPI-coated vesicle budding (4); Golgi vesicle budding (4); synaptic vesicle budding (5); intralumenal vesicle formation (1); COPII-coated vesicle budding (19)
